Organism: Homo sapiens
Source: Human Phenotype Ontology gene annotations

Genes with this phenotype in their diseases (37):
- RPS26 (ribosomal protein S26): Diamond-Blackfan anemia (ORPHA:124, frequent)
- RPL26 (ribosomal protein L26): Diamond-Blackfan anemia (ORPHA:124, frequent)
- HBG2: delta beta-thalassemia (OMIM:141749); Hereditary persistence of fetal hemoglobin-beta-thalassemia syndrome (ORPHA:46532, very frequent); Hereditary persistence of fetal hemoglobin-sickle cell disease syndrome (ORPHA:251380, obligate)
- RPS7 (ribosomal protein S7): Diamond-Blackfan anemia (ORPHA:124, frequent)
- HBG1: delta beta-thalassemia (OMIM:141749); Hereditary persistence of fetal hemoglobin-beta-thalassemia syndrome (ORPHA:46532, very frequent); Hereditary persistence of fetal hemoglobin-sickle cell disease syndrome (ORPHA:251380, obligate)
- RPL31 (ribosomal protein L31): Diamond-Blackfan anemia (ORPHA:124, frequent)
- RPL35A (ribosomal protein L35a): Diamond-Blackfan anemia (ORPHA:124, frequent)
- RPS20 (ribosomal protein S20): Diamond-Blackfan anemia (ORPHA:124, frequent)
- HEATR3 (HEAT repeat containing 3): Diamond-Blackfan anemia (ORPHA:124, frequent)
- RPL35 (ribosomal protein L35): Diamond-Blackfan anemia (ORPHA:124, frequent)
- GATA1 (GATA binding protein 1): Diamond-Blackfan anemia (ORPHA:124, frequent)
- ZBTB7A (zinc finger and BTB domain containing 7A): macrocephaly, neurodevelopmental delay, lymphoid hyperplasia, and persistent fetal hemoglobin (OMIM:619769, 4/5)
- MDM4 (MDM4 regulator of p53): bone marrow failure syndrome 6 (OMIM:618849, 2/4)
- SRP54 (signal recognition particle 54): Shwachman-Diamond syndrome 1 (OMIM:260400)
- RPS29 (ribosomal protein S29): Diamond-Blackfan anemia (ORPHA:124, frequent)
- RPL27 (ribosomal protein L27): Diamond-Blackfan anemia (ORPHA:124, frequent)
- RPS17 (ribosomal protein S17): Diamond-Blackfan anemia (ORPHA:124, frequent)
- RPL9 (ribosomal protein L9): Diamond-Blackfan anemia (ORPHA:124, frequent)
- KLF1 (KLF transcription factor 1): Hereditary persistence of fetal hemoglobin-beta-thalassemia syndrome (ORPHA:46532, very frequent); anemia, congenital dyserythropoietic, type IVa (OMIM:613673, 2/3); congenital dyserythropoietic anemia type IVb (OMIM:620969, 6/6); 2 more
- RPS15A (ribosomal protein S15a): Diamond-Blackfan anemia (ORPHA:124, frequent)
- RPL18 (ribosomal protein L18): Diamond-Blackfan anemia (ORPHA:124, frequent)
- SBDS (SBDS ribosome maturation factor): Shwachman-Diamond syndrome 1 (OMIM:260400)
- HBB: Sickle cell anemia (ORPHA:232, occasional); delta beta-thalassemia (OMIM:141749); Beta-thalassemia intermedia (ORPHA:231222, very frequent); 5 more
- RPS19 (ribosomal protein S19): Diamond-Blackfan anemia (ORPHA:124, frequent); Diamond-Blackfan anemia 1 (OMIM:105650, 6/9)
- SLC30A7 (solute carrier family 30 member 7): ZIEGLER-HUANG SYNDROME (OMIM:620501, 2/2)
- DNAJC21 (DnaJ heat shock protein family (Hsp40) member C21): bone marrow failure syndrome 3 (OMIM:617052, 3/4); Shwachman-Diamond syndrome 1 (OMIM:260400)
- RPS24 (ribosomal protein S24): Diamond-Blackfan anemia (ORPHA:124, frequent); Diamond-Blackfan anemia 3 (OMIM:610629)
- ADA2 (adenosine deaminase 2): Diamond-Blackfan anemia (ORPHA:124, frequent)
- RPL15 (ribosomal protein L15): Diamond-Blackfan anemia (ORPHA:124, frequent)
- RPS28 (ribosomal protein S28): Diamond-Blackfan anemia (ORPHA:124, frequent)
- RPS10 (ribosomal protein S10): Diamond-Blackfan anemia (ORPHA:124, frequent)
- RPL8 (ribosomal protein L8): Diamond-Blackfan anemia (ORPHA:124, frequent)
- BCL11A (BCL11 transcription factor A): Dias-Logan syndrome (OMIM:617101, 6/6); Hereditary persistence of fetal hemoglobin-sickle cell disease syndrome (ORPHA:251380, obligate)
- TSR2 (TSR2 ribosome maturation factor): Diamond-Blackfan anemia (ORPHA:124, frequent); Diamond-Blackfan anemia 14 with mandibulofacial dysostosis (OMIM:300946, 2/2)
- RPS27 (ribosomal protein S27): Diamond-Blackfan anemia (ORPHA:124, frequent)
- RPL11 (ribosomal protein L11): Diamond-Blackfan anemia (ORPHA:124, frequent)
- RPL5 (ribosomal protein L5): Diamond-Blackfan anemia (ORPHA:124, frequent); Diamond-Blackfan anemia 6 (OMIM:612561, frequent)

Phenotype: Persistence of hemoglobin F
Hemoglobin F (HbF) contains two globin alpha chains and two globin gamma chains. It is the main form of hemoglobin in the fetus during the last seven months of intrauterine development and in the half year of postnatal life. In adults it normally makes up less than one percent of all hemoglobin. This term refers to an increase in HbF above this limit. In beta thalassemia major, it may represent over 90 percent of all hemoglobin, and in beta thalassemia minor it may make up between 0.5 to 4 percent.
Identifier: HP:0011904
Synonyms: Increased haemoglobin F; Increased hemoglobin F; Persistence of haemoglobin F; Persistence of HbF
Parent terms: is a Abnormal hemoglobin
